Organism: Homo sapiens
Source: Harmonizome dataset GeneRIF Biological Term Annotations
Set type: biological term
Association: gene-biological term associations from literature-supported statements describing functions of genes
Measurement: association by literature curation

Genes (926):
ABCA1, ABCC9, ABCD1, ACAD10, ACADVL, ACE, ACVR1C, ACVRL1, ADA, ADARB1, ADCYAP1, ADCYAP1R1, ADGRG1, ADIPOQ, ADRB1, AFP, AGK, AGO2, AGPAT2, AGRP, AGT, AGTR2, AHR, AHSG, AHSP,
AICDA, AIRE, AK1, AKT1, ALAS1, ALK, ALOX12B, ALOXE3, AMHR2, ANGPTL2, ANK2, ANKHD1, ANO1, ANOS1, ANXA2, APBB1, APC, APLN, APOA1, APOB, APOE, APP, AQP1, AQP2, AQP4,
AR, ARF6, ARHGAP26, ARL2, ARX, ASIC1, ATG16L1, ATM, ATN1, ATP1B2, ATP2A2, ATP2A3, ATP2B4, ATP2C1, ATP5F1B, ATR, ATRX, ATXN10, ATXN2, ATXN3, ATXN7, ATXN8OS, AURKA, AURKB, AURKC,
AVP, AXIN1, BACH1, BAG3, BAIAP2, BAK1, BAX, BCAM, BCL2, BCL2L1, BCL2L10, BCL2L2, BCOR, BDKRB1, BDNF, BECN1, BEST1, BGLAP, BIRC5, BLM, BMP2, BMP5, BMP7, BMPR1B, BPIFA1,
BRAF, BRCA1, BRCA2, BTG2, BUB1, BUB1B, C3, C5AR1, C9orf72, CACNA1A, CACNA1F, CACNA1G, CACNA1H, CALML5, CALR, CAMK4, CASP3, CASP8, CASQ2, CAST, CAT, CATSPER1, CAV1, CBFB, CBL,
CBLB, CBX3, CC2D1A, CCHCR1, CCM2, CCN2, CCND1, CCNE1, CD200, CD200R1, CD24, CD27, CD34, CD36, CD38, CD40LG, CD44, CD46, CD55, CD5L, CD82, CD86, CDC25B, CDH1, CDH11,
CDH13, CDH2, CDK1, CDK2, CDK5, CDK5RAP3, CDK6, CDKN1A, CDKN1B, CDKN1C, CDKN2A, CDX2, CEACAM5, CEBPA, CETP, CFH, CFI, CFLAR, CFTR, CGA, CGB3, CHEK1, CHGA, CHI3L1, CHST6,
CIAPIN1, CISH, CLIC3, CLOCK, CNNM4, CNR1, COL1A1, COL4A5, COL5A1, COL6A1, COL8A2, COMT, COPS5, CPOX, CPT1B, CRABP2, CREB1, CREM, CRHR1, CRK, CRP, CRYAA, CRYAB, CSPG4, CSPP1,
CSTB, CTAGE1, CTH, CTLA4, CTNNA1, CTNNAL1, CTNNB1, CTNNBIP1, CTNNBL1, CTNND1, CTSH, CTSL, CUL3, CXCL12, CXCL8, CXCR2, CXCR4, CYP11A1, CYP19A1, CYP1A1, CYP1B1, CYP21A2, CYP27A1, CYP2E1, CYP2R1,
CYP4V2, DACT1, DAXX, DAZL, DBH, DCDC2, DCN, DCX, DDAH1, DDR2, DES, DHX32, DICER1, DISC1, DIXDC1, DLC1, DLG4, DLK1, DLL3, DLX3, DMPK, DNAJC6, DNM1L, DNMT1, DNMT3A,
DNMT3B, DPP4, DRD2, DRD3, DROSHA, DSC2, DSC3, DSG3, DUSP1, DYSF, EBP, ECEL1, EDA, EDN1, EDN3, EEF1A2, EFEMP1, EFNA2, EFNB2, EGFR, EGLN1, EIF2AK3, ELANE, ELN, ENG,
EPHB4, EPPIN, ERBB2, ERG, ERN1, ERVFRD-1, ESM1, ESR1, ESR2, ETS1, EZH2, F12, F13A1, F2RL1, F3, F5, F8, FANCD2, FANCL, FAS, FASLG, FAT1, FBN1, FBXW7, FCGR2A,
FERMT1, FERMT3, FGB, FGF10, FGF2, FGF21, FGF23, FGFR2, FGFR3, FHIT, FHL2, FKBP10, FKBP1A, FLCN, FLG, FLI1, FLNA, FLT1, FLT3, FLT4, FMO3, FMR1, FN1, FOXN1, FOXO3,
FOXP2, FOXP3, FRMD7, FSCN1, FSHR, FTO, FUS, FXYD5, FXYD6, G6PD, GAA, GABRB2, GABRG2, GAD1, GAST, GATA1, GATA3, GATA4, GBA1, GBA2, GCG, GCGR, GCH1, GCM1, GCM2,
GDAP1, GFER, GFI1, GGT1, GH1, GH2, GHR, GHRL, GIP, GJA1, GJB2, GJC1, GLO1, GNAI2, GNAS, GOT1, GP1BA, GPHN, GPNMB, GPT, GRIN1, GSK3A, GSK3B, GSTM1, GSTT1,
GTF2A1L, GUCD1, GYS1, GZMB, H19, HBA1, HBA2, HBE1, HEY1, HFE, HGF, HHIP, HIF1A, HLA-B, HLA-DQA1, HLA-DQB1, HLA-G, HMOX1, HMOX2, HNF1A, HNRNPDL, HOXA10, HOXA11, HOXA7, HOXA9,
HOXA@, HPSE, HRAS, HRH4, HSD11B2, HSD17B1, HSPA8, HSPB1, HSPB2, HSPD1, HTR2A, HTRA2, HTRA3, HTRA4, HTT, ICAM4, ICOS, IDH1, IDH2, IFNA1, IFNG, IFT81, IGAN1, IGF1, IGF1R,
IGFBP1, IGFBP3, IHH, IL10, IL10RA, IL17A, IL1A, IL1B, IL1R1, IL1R2, IL1RN, IL20, IL23A, IL24, IL6, IL6R, INA, INHA, INHBA, INO80, INPPL1, INSIG2, INVS, IPO13, IPO5,
IRF2, ITGA5, ITGAX, ITGB1, ITGB3, ITGB8, ITLN1, JAK2, JAK3, JUP, KCNA3, KCNA5, KCNH2, KCNH3, KCNQ1OT1, KDR, KIR2DL2, KIR2DL3, KIR2DS1, KIR3DL1, KIT, KL, KLF10, KLRC1, KLRD1,
KLRK1, KRAS, KRT20, LAMA1, LAMA2, LAMA5, LAMB1, LARGE1, LBR, LCAT, LDB3, LEP, LEPR, LGALS3, LGALS7, LHCGR, LIF, LILRB1, LIN7B, LMNA, LMO2, LOXL1, LOXL2, LOXL4, LPL,
LRP1, LRP5, LRRK2, LTK, LUC7L3, LYL1, MAD2L1, MAFB, MAOA, MAP2K1, MAP3K5, MAPK1, MAPK12, MAPK14, MAPK3, MAPK8, MAPT, MBD2, MBNL1, MCM3AP, MCOLN1, MECP2, MEPE, MERTK, MET,
MFN2, MGMT, MGP, MIF, MIR10A, MIR124-1, MIR126, MIR132, MIR140, MIR146A, MIR148B, MIR181A1, MIR181B1, MIR182, MIR196B, MIR199A1, MIR199A2, MIR205, MIR21, MIR223, MIR29C, MIR326, MIR335, MIR34A, MIR34B,
MIR34C, MIR424, MIRLET7A1, MITF, MKI67, MKKS, MLH1, MLN, MME, MMP12, MMP13, MMP2, MMP7, MMP9, MPDZ, MPL, MPZ, MSH2, MST1R, MTA1, MTHFD1L, MTHFR, MTM1, MTNR1B, MTOR,
MTTP, MUC1, MUC16, MUS81, MYC, MYH11, MYL2, MYL9, MYOM1, NAPSA, NBEA, NCAM1, NDFIP1, NEK2, NES, NET1, NEWENTRY, NFE2L2, NFKB1, NGFR, NIPA1, NIPAL4, NKX2-5, NLRP7, NME1,
NOD2, NODAL, NOS3, NOTCH1, NOTCH3, NPC1, NPC2, NPHS1, NPM1, NPPB, NR0B1, NR2E3, NR3C1, NR5A1, NRG1, NT5E, NTF3, NTNG2, NTRK2, NUB1, NUMA1, OPN1LW, OPN1MW, OPN1SW, OPRK1,
OTOF, PABPN1, PACRG, PADI4, PAEP, PALLD, PAPPA, PAPSS2, PARP1, PBOV1, PBX3, PCMT1, PCNA, PCSK4, PDCD5, PDLIM3, PDZK1IP1, PEBP1, PEG3, PEX12, PEX5, PGF, PGR, PIK3CG, PIK3R1,
PIN1, PINK1, PIP, PIP5K1B, PIR, PKD1, PKHD1, PLAGL1, PLAT, PLCZ1, PLG, PLK1, PLK3, PMM2, POLB, POLH, POMC, POMT1, PON1, POT1, PPARG, PPP1R13B, PPP2CA, PRDX6, PRKAA1,
PRKCA, PRKCH, PRKCZ, PRKD1, PRKDC, PRKN, PRNP, PRODH, PROK2, PROKR2, PROM1, PRSS8, PSEN1, PTBP2, PTEN, PTGS1, PTGS2, PTK2, PTPN6, PTTG1, PVT1, PYGO2, PYY, RAB4A, RAC1,
RACGAP1, RAD51, RAI1, RAPH1, RARA, RARRES2, RASSF1, RB1, RBM25, RBP3, RECK, RECQL4, RELA, REN, REST, RETN, RGS2, RHO, RHOA, RHOBTB2, RPE65, RPL11, RPL5, RPS6KA3, RS1,
RSF1, RSPO2, RTTN, RUNX1, RUNX2, RUNX3, RYR2, S100A2, S100A4, S100B, S1PR1, SACS, SATB1, SBDS, SCARB1, SCD, SCN1A, SCN5A, SCTR, SDC1, SDHD, SELENOP, SEPTIN4, SERPINB5, SERPINE1,
SFN, SFRP1, SFRP2, SFRP5, SFTPA1, SFTPB, SFTPC, SH2B1, SHH, SHOX, SIGMAR1, SIL1, SIRT1, SIRT3, SIRT6, SLC11A2, SLC12A4, SLC12A5, SLC16A2, SLC25A13, SLC25A37, SLC25A4, SLC26A8, SLC2A1, SLC34A3,
SLC40A1, SLC4A3, SLC5A3, SLC5A5, SLC6A4, SLN, SMAP1, SMC5, SMC6, SMN1, SMN2, SNCA, SNCG, SNRNP70, SOD1, SOST, SOX1, SOX2, SPAST, SPG11, SPIN1, SPP1, SPTAN1, SQSTM1, SRD5A2,
SRF, SRSF2, SST, STAB2, STAT1, STAT3, STAT5A, STOML2, STUB1, STX2, SULF1, SULF2, SUZ12, SYCP3, SYNGAP1, SYNPO2, SYVN1, TACSTD2, TAF1, TAFAZZIN, TALDO1, TARDBP, TBP, TBX21, TBX5,
TBXT, TCF4, TCL1A, TCP1, TERF1, TERT, TF, TFAP2A, TFAP2B, TG, TGFB1, TGFB1I1, TGFB3, TGFBI, TGFBR2, TGIF1, TGM1, TGS1, TH, THBS1, TIMP1, TIMP2, TIMP3, TLR2, TLR3,
TLR4, TLR5, TLR7, TNC, TNF, TNFRSF11B, TNFRSF18, TNFRSF1A, TNFRSF8, TNFSF10, TNFSF11, TNFSF13, TNNI3, TNNT2, TNNT3, TOR1A, TP53, TP63, TPI1, TPM2, TPO, TPPP, TPX2, TRA, TRB,
TRPC1, TRPC6, TRPM6, TRPV2, TSC1, TSC2, TSHB, TSN, TTR, TUBA1A, TWIST1, TYR, U2AF1, UBQLN2, UCHL1, UGT1A1, UGT1A6, UGT1A7, USF2, VCP, VDAC1, VDR, VEGFA, VEGFC, VIP,
VIPR2, VPS33B, VSX1, VWF, WAS, WDR62, WFS1, WIF1, WNT1, WNT5A, WNT7A, WNT8B, WT1, WTAP, WWOX, XPC, XPO1, XRCC1, YBX2, YWHAE, YY1, ZMPSTE24, ZNF804A, ZP1, ZP2,
ZP3

Set: abnormal
